TFF2
Homo sapiens, Harmonizome dataset Pathway Commons Protein-Protein Interactions

trefoil factor 2. Members of the trefoil family are characterized by having at least one copy of the trefoil motif, a 40-amino acid domain that contains three conserved disulfides. They are stable secretory proteins expressed in gastrointestinal mucosa. Their functions are not defined, but they may protect the mucosa from insults, stabilize the mucus layer and affect healing of the epithelium. The encoded protein inhibits gastric acid secretion. This gene and two other related trefoil family member genes are found in a cluster on chromosome 21. [provided by RefSeq, Jul 2008] (NCBI Entrez Gene Database, 7032)

Link: http://www.ncbi.nlm.nih.gov/gene/7032
Set type: interacting protein
Association: protein-protein associations from low-throughput or high-throughput protein-protein interaction data
Measurement: association by data aggregation

Genes (3):
FCRL4 PKM TAC1
